Organism: Homo sapiens
Source: ChEA3 tissue library, breast
Content: genes co-expressed with the factor in samples of this tissue

Co-expressed genes (300):
HOOK2, ATP13A1, DCAF15, CLASRP, TYK2, CEP131, TBC1D17, MIB2, SNAPC4, DMPK, MAU2, SYMPK, PTOV1, SPPL2B, LRCH4, YJU2B, TAF1C, HGS, FAAP100, RHOT2, PPP1R12C, PNKP, GRAMD1A, XAB2, ANKRD11,
ZNF316, FASTK, MGRN1, C1orf159, KMT2B, ZNF865, PICK1, NEURL4, SMARCA4, TMEM259, EHMT2, WASH2P, ZNF205, PPP1R37, TBC1D10B, CAPN10, DUS1L, ZNF213, LMF1, HDAC10, TRAPPC14, SLX1A, RFNG, PIDD1, MAP2K7,
HIP1R, BRF1, SGSM2, BICRA, WASH7P, FHIP2B, ZNF653, CHTF18, DHX34, SIX5, CAMSAP3, FBRSL1, SCRIB, MROH1, VPS9D1, RP11-274B21.3, DNM2, ANAPC2, FKBP8, MIIP, AKAP8L, TRMT1, SLC38A10, PKD1P6, ZBTB48,
MAPK8IP3, NOXA1, GLI4, UBALD1, RHBDF1, KCTD13, DOCK6, TRMT2A, ZNF444, TSC2, INTS11, ANO8, TNK2, ACAP3, B4GALNT4, SF3A2, WASH3P, RP11-514P8.6, CLCN7, MED25, ARHGAP33, CAPN15, CNKSR1, TUBGCP6, RABEP2,
BICDL2, NCKAP5L, DMWD, POLRMT, INTS1, TECPR1, IDUA, ZMIZ2, MAN2C1, PKD1, SBNO2, AP1G2, PLEKHH3, RABL6, ARHGEF10L, PPP1R16A, FCSK, PIP5K1C, RNF31, ZSWIM4, PIGQ, SCAF1, CCDC159, NISCH, OGFR,
INPPL1, PACS2, AGAP3, WASH6P, PAK4, SLC27A1, CROCC, TELO2, SH2B1, ADCK5, ZFTRAF1, ATG4B, RTEL1-TNFRSF6B, TCIRG1, MAP3K11, CEP170B, D2HGDH, KLC2, CPSF1, FAHD2CP, CUL9, EML3, SLC12A9, LZTS2, STK25,
BTBD2, HES4, NDOR1, ZC3H3, DGKZ, SSBP4, TCF25, ARFGAP1, LMF2, FBXW5, TEPSIN, ADGRL1, RING1, MTA1, IRF3, NPDC1, TNRC18, INPP5E, KIFC2, ARVCF, GGA1, PFKL, PELP1, WDR24, MAP3K6,
ABHD17A, DPP7, ABCA7, TRABD, SULT1A3, ATN1, ANKRD13D, WIZ, WDR6, GAA, STRN4, KAT2A, CDC42BPG, SUPT5H, FZR1, EPS8L2, CHERP, HSF4, CCDC57, LIME1, CAMTA2, SAFB2, ADAMTS10, ASPSCR1, SLC25A29,
CFAP410, RAB4B, MYL5, FBXL19, E4F1, CIAO3, PLEKHN1, PHRF1, DGKQ, NPIPB3, PPP6R2, ZNF358, ZNF862, MAP1S, GIGYF1, BAHCC1, RP11-34P13.15, TAF6L, PRR12, ATAD3B, HSF1, ZBTB17, CTBP1, GAK, MZF1,
ZNF692, STK11, LZTR1, APBB3, RAB11FIP3, RAI1, MRI1, SCAMP4, LTBP3, KMT5C, ABHD16B, CABIN1, LRRC45, HEXD, NPIPA1, MICAL1, RP11-231C14.4, CDK11A, PTPN23, SLC75A1, CDK10, ISYNA1, NCOR2, CIC, OBSL1,
RHPN1, SAP25, ZNF598, EPN1, CHKB-CPT1B, FO538757.1, SKIC2, APBA3, LRRC56, ABCC10, AC138969.4, WDR90, SGSM3, TP53I13, SGSH, TMUB1, PPP1R13L, RAB40C, LCAT, ZNF276, ATP13A2, TMEM86B, ROGDI, TAFAZZIN, TRAPPC12,
MIER2, CENPT, ALDH16A1, AKAP17A, RHBDF2, RP11-484D2.3, DDX51, FBXO46, ULK1, OSBPL7, TBL3, RUSF1, SHARPIN, AGAP6, GRK2, ENKD1, MYO9B, PLEKHM1P1, SAMD1, MYO15B, AP5Z1, FAM193B, GPSM1, RP11-1212A22.1, USP20

Transcription factor: CC2D1A (coiled-coil and C2 domain containing 1A)
